# negative regulation of growth hormone receptor signaling pathway

Organism: Gallus gallus
Source: Gene Ontology annotations
Aspect: biological process
Evidence codes: IEA electronic annotation

Any process that decreases the rate, frequency or extent of the growth hormone receptor signaling pathway. The growth hormone receptor signaling pathway is the series of molecular signals generated as a consequence of growth hormone receptor binding to its physiological ligand.

Genes annotated directly (1):
- SOCS2 (suppressor of cytokine signaling 2): involved in, IEA

Identifier: GO:0060400
Synonyms: negative regulation of growth hormone receptor signalling pathway
Parent terms: is a negative regulation of signal transduction; is a regulation of growth hormone receptor signaling pathway
Regulates: negatively regulates growth hormone receptor signaling pathway
